microRNA set: EMC10
Species: Homo sapiens
Database: miEAA, NPInter mature

microRNAs (9):
hsa-miR-124-3p, hsa-miR-1306-3p, hsa-miR-185-3p, hsa-miR-324-3p, hsa-miR-4306, hsa-miR-4644, hsa-miR-485-3p, hsa-miR-6884-5p, hsa-miR-760
